heparan sulfate proteoglycan biosynthetic process
Gallus gallus, Gene Ontology annotations

The chemical reactions and pathways resulting in the formation of heparan sulfate proteoglycans, which consist of a core protein linked to a heparan sulfate glycosaminoglycan. The heparan sulfate chain is composed of the repeating disaccharide unit beta-(1,4)-N-acetyl-D-glucosamine-alpha-(1,4)-hexuronic acid, the former being either sulfated or deacetylated on its amino group as well as sulfated on one of its hydroxyl groups, and the latter being e a mixture of sulfated and nonsulfated D-glucuronic and L-iduronic acids. Heparan sulfate chains are covalently linked to serine/threonine residues (O-linked) of the core protein via a tetrasaccharide linker sequence (xylose-galactose-galactose-glucuronate).

Identifier: GO:0015012
Synonyms: heparan sulfate proteoglycan anabolism; heparan sulfate proteoglycan biosynthesis; heparan sulfate proteoglycan formation; heparan sulfate proteoglycan synthesis; heparan sulphate proteoglycan biosynthesis; heparan sulphate proteoglycan biosynthetic process
Parent terms: is a proteoglycan biosynthetic process; is a heparan sulfate proteoglycan metabolic process; is a protein O-linked glycosylation via xylose
Aspect: biological process
Evidence codes: IBA biological aspect of ancestor; IEA electronic annotation; ISS sequence or structural similarity

Genes annotated directly (2):
- GLCE (glucuronic acid epimerase): involved in, IEA; IBA
- UGDH (UDP-glucose 6-dehydrogenase): involved in, IEA; ISS

Genes annotated directly: involved in, IBA (5):
A0A8V0XQM5, HS2ST1, HS6ST1, HS6ST2, NDST4

Genes annotated directly: involved in, IBA; IEA (5):
NDST1, NDST2, NDST3, XYLT1, XYLT2

Genes annotated directly: involved in, IEA (12):
HS3ST4 HS3ST1L HS3ST3A1 HS3ST6 EXT1 A0A8V0Z1U8 B3GALT6 EXTL3 HS3ST1 HS3ST5 EXTL1 EXT2
